Organism: Dictyostelium discoideum
Source: Gene Ontology annotations
Aspect: cellular component
Evidence codes: IBA biological aspect of ancestor

Genes annotated directly (1):
- DDB_G0292836 (peptidase A22B family protein): is active in, IBA

GO term: lumenal side of endoplasmic reticulum membrane
The leaflet of the endoplasmic reticulum membrane that faces the lumen, including any protein embedded in, attached to, or peripherally associated with it.
Identifier: GO:0098553
Parent terms: is a lumenal side of membrane; part of endoplasmic reticulum membrane
